GO term: negative regulation of oxidative phosphorylation
Species: Macaca mulatta
Database: Gene Ontology annotations
Description: Any process that decreases the frequency, rate or extent of the chemical reactions and pathways resulting in the phosphorylation of ADP to ATP that accompanies the oxidation of a metabolite through the operation of the respiratory chain. Oxidation of compounds establishes a proton gradient across the membrane, providing the energy for ATP synthesis.
Identifier: GO:0090324
Parent terms: is a regulation of oxidative phosphorylation; is a negative regulation of cellular respiration
Regulates: negatively regulates oxidative phosphorylation
Child terms with annotated genes: negative regulation of mitochondrial ATP synthesis coupled electron transport (1)
Aspect: biological process
Evidence codes: IEA electronic annotation

Genes annotated directly: involved in, IEA (4):
MLXIPL RHOA ETFRF1 ACTN3

Further genes annotated to more specific terms (1):
COXFA4L2
